GO term: negative regulation of relaxation of smooth muscle
Species: Homo sapiens
Database: Gene Ontology annotations
Description: Any process that stops, prevents or reduces the frequency, rate or extent of relaxation of smooth muscle.
Identifier: GO:1901081
Synonyms: down regulation of relaxation of smooth muscle; down regulation of smooth muscle relaxation; down-regulation of relaxation of smooth muscle; down-regulation of smooth muscle relaxation; downregulation of relaxation of smooth muscle; downregulation of smooth muscle relaxation
Parent terms: is a negative regulation of relaxation of muscle; is a regulation of relaxation of smooth muscle
Regulates: negatively regulates relaxation of smooth muscle
Aspect: biological process
Evidence codes: IEA electronic annotation; IMP mutant phenotype

Genes annotated directly (2):
- CARTPT (CART prepropeptide): involved in, IEA
- GRK2 (G protein-coupled receptor kinase 2): involved in, IMP PMID:30284927; IEA
